Cell type: Macrophage, Colon, Colon Cancer
Species: Homo sapiens
Database: CellMarker 2.0
Cell Ontology: CL:0000235
Papers: Prognostic value of macrophage polarization markers in epithelial neoplasms and melanoma. A systematic review and meta-analysis. Modern pathology : an official journal of the United States and Canadian Academy 2020 (PMID 32291396)
Tissue: Colon
Condition: Colon Cancer

Marker genes (2):
- CD14 (CD14 molecule): experiment (PMID 32291396)
- PLAUR (plasminogen activator, urokinase receptor): reported as UPAR; experiment (PMID 32291396)
